Gene signatures from one study
Organism: Homo sapiens
Source: MSigDB 2026.2.Hs, chemical and genetic perturbations

30 genes: ITGA4, TRAT1, GIMAP6, CCR2, PRKCSH, MS4A6A, PATZ1, LZTR1, CD86, FBXL12, AGAP4, PRKACA, HMGXB3, TRBC1, MIEF1, UVRAG, MUSK, MYO5A, FGL2, FKBP1A, ATL2, SIRT6, RUNX1, ATM, NIPSNAP3B, PPIG, GLRX, MAFB, MYO7A, FNTA
These are: Genes negatively correlated with the asbestos exposure of lung cancer patients. Source: Table 1S: R < -0.8.
Set name: WIKMAN_ASBESTOS_LUNG_CANCER_DN

15 genes: ADD1, ADGRG6, ASB9, ATRN, IFT74, LIFR, LRPAP1, MAEA, PREPL, SERINC3, SLC44A4, SLC6A14, WFDC2, YWHAB, ZNF140
These are: Genes positively correlated with the asbestos exposure of lung cancer patients. Source: Table 1S: R > 0.8.
Set name: WIKMAN_ASBESTOS_LUNG_CANCER_UP

Publication: Wikman H et al., PMID 17297452
Abstract: Asbestos is a pulmonary carcinogen known to give rise to DNA and chromosomal damage, but the exact carcinogenic mechanisms are still largely unknown. In this study, gene expression arrays were performed on lung tumor samples from 14 heavily asbestos-exposed and 14 non-exposed patients matched for other characteristics. Using a two-step statistical analysis, 47 genes were revealed that could differentiate the tumors of asbestos-exposed from those of non-exposed patients. To identify asbestos-associated regions with DNA copy number and expressional changes, the gene expression data were combined with comparative genomic hybridization microarray data. As a result, a combinatory profile of DNA copy number aberrations and expressional changes significantly associated with asbestos exposure was obtained. Asbestos-related areas were detected in 2p21-p16.3, 3p21.31, 5q35.2-q35.3, 16p13.3, 19p13.3-p13.1 and 22q12.3-q13.1. The most prominent of these, 19p13, was further characterized by microsatellite analysis in 62 patients for the differences in allelic imbalance (AI) between the two groups of lung tumors. 79% of the exposed and 45% of the non-exposed patients (P=0.008) were found to be carriers of AI in their lung tumors. In the exposed group, AI in 19p was prevalent regardless of the histological tumor type. In adenocarcinomas, AI in 19p appeared to occur independently of the asbestos exposure.
